Vezf1 (vascular endothelial zinc finger 1)
Mus musculus, TFLink, small-scale evidence

Targets (4):
- Edn1 (endothelin 1): inferred by curator [TRRUST]; PMID 11504723, 14966113, 29087512
- Morf4l1 (mortality factor 4 like 1): inferred by curator [TRRUST]; PMID 22308494, 29087512
- Mrgbp (MRG/MORF4L binding protein): inferred by curator [TRRUST]; PMID 22308494, 29087512
- Stmn1 (stathmin 1): inferred by curator [TRRUST]; PMID 29087512, 15031128
